# Slc6a2

Organism: Mus musculus
Source: miEAA, miRTarBase mature

microRNAs (23):
mmu-miR-471-3p, mmu-miR-5127, mmu-miR-5125, mmu-miR-105, mmu-miR-129-1-3p, mmu-miR-3064-5p, mmu-miR-3087-3p, mmu-miR-150-5p, mmu-miR-1896, mmu-miR-302d-3p, mmu-miR-295-3p, mmu-miR-129-2-3p, mmu-miR-412-3p, mmu-miR-302a-3p, mmu-miR-3470b, mmu-miR-291a-3p, mmu-miR-302b-3p, mmu-miR-3097-5p, mmu-miR-1983, mmu-miR-294-3p, mmu-miR-3085-3p, mmu-miR-3110-5p, mmu-miR-1b-3p
